# hormonesensitive

Organism: Homo sapiens
Source: Harmonizome dataset GeneRIF Biological Term Annotations
Set type: biological term
Association: gene-biological term associations from literature-supported statements describing functions of genes
Measurement: association by literature curation

Genes (15):
ADRB1, ADRB2, C3, FABP4, HSD3B1, ICAM1, KLK3, LIPE, LPL, PLIN1, PLIN3, PNPLA2, PNPLA4, PRKAB1, PRKAR2B
